establishment of endothelial barrier (GO:0061028)
Rattus norvegicus, miEAA, GO Annotations indirect mature

microRNAs (1):
- rno-miR-221-5p
